# Tumor propagating cell (TPCs or cancer stem cell), Skin, Squamous cell carcinoma

Organism: Mus musculus
Source: CellMarker 2.0
Tissue: Skin
Condition: Squamous cell carcinoma

Marker genes (2):
- Cd34 (CD34 antigen): experiment (PMID 33619381)
- Sox2 (SRY (sex determining region Y)-box 2): experiment (PMID 33619381)

Papers: A unique subset of glycolytic tumour-propagating cell drives squamous cell carcinoma. Nature metabolism 2021 (PMID 33619381)
